# Sucrase-Isomaltase Deficiency

Organism: Rattus norvegicus
Source: PathWhiz, Enrichment Map gene sets
Note: members projected from human orthologs

Genes (14):
Agl, Amy2, Gbe1, Gck, Gpi, Gusb, Gys2, Hk2, Pgm1, Pgm2l1, Pygl, Ugdh, Ugp2, Ugt2b34l1

Identifier: PW000533
